# GTPase-dependent fusogenic activity

Organism: Danio rerio
Source: Gene Ontology annotations
Aspect: molecular function
Evidence codes: ISS sequence or structural similarity

A GTPase activity that mediates the joining of two lipid bilayers to form a single membrane.

Genes annotated directly (1):
- opa1 (OPA1 mitochondrial dynamin like GTPase): enables, ISS

Identifier: GO:0140523
Synonyms: membrane fusion GTPase activity
Parent terms: is a GTPase activity; is a fusogenic activity
